# PMC4256277 F2

Organism: Homo sapiens
Source: Enrichr library PFOCR Pathways 2023
Set type: genes read from a pathway figure of a published paper
Resource: https://pfocr.wikipathways.org/

Genes (35):
ARHGAP22, CAD, CHCHD7, COQ3, CPT2, CYTIP, EHD1, ERGIC1, FHDC1, GMIP, HIBCH, HSD3B7, MRPS30, MTIF2, MTOR, MYO7A, NIPA2, PAPOLB, PARVG, PSRC1, PXMP2, QSOX1, RAB34, RAB40C, RHO,
RPL35A, SCRN1, SRC, STARD7, STARD8, TATDN3, TFAM, TMEM109, TRIM2, VPS18

Study: PMC4256277
